# PMC3052437-mmc2.xls-C AND IL-4 Macrophage-RSG UP-Common Name

Organism: Homo sapiens
Source: Enrichr library Rummagene signatures
Set type: gene sets mined from supplementary tables of open-access papers
Resource: https://rummagene.com/

Labelled up (10):
ATP1B1, CD36, CD52, DENND11, NCOA7, PHLDA1, PLPP3, PRKDC, TFPI, THBD

Study: PMC3052437
